ASIC4
Homo sapiens, miEAA, miRTarBase mature

microRNAs (22):
hsa-miR-5088-3p, hsa-miR-3183, hsa-miR-6769b-3p, hsa-miR-3667-3p, hsa-miR-4755-5p, hsa-miR-2276-5p, hsa-miR-6780a-3p, hsa-miR-4469, hsa-miR-5006-3p, hsa-miR-7111-3p, hsa-miR-6845-3p, hsa-miR-6892-3p, hsa-miR-4723-3p, hsa-miR-623, hsa-miR-642a-5p, hsa-miR-204-5p, hsa-miR-6823-3p, hsa-miR-211-5p, hsa-miR-6881-3p, hsa-miR-6734-3p, hsa-miR-335-5p, hsa-miR-6868-3p
